Organism: Xenopus laevis
Source: Gene Ontology annotations
Aspect: molecular function
Evidence codes: IEA electronic annotation; ISS sequence or structural similarity

Genes annotated directly (2):
- fdx2.L (ferredoxin 1-like L homeolog): enables, ISS
- ndor1.L (NADPH dependent diflavin oxidoreductase 1 L homeolog): enables, ISS

Genes annotated directly: enables, IEA (13):
cycs.S sdhb.L etfa.S etfa.L sdhb.S cycs.L cyct.S cyct.L etfb.L cyc1.S ciapin1.L cyc1.L sdhc.S

Further genes annotated to more specific terms (14):
ndufs1.L ndufs7.L ndufs7.S uqcrfs1.S ndufs3.S ndufv2.L ndufs3.L ndufv1.L etfdh.L uqcrfs1.L ndufs8.L ndufs2.L ndufs2.S ndufs1.S

GO term: electron transfer activity
A molecular function representing the directed movement of electrons from one molecular entity to another, typically mediated by electron carriers or acceptors, resulting in the transfer of energy and/or the reduction-oxidation (redox) transformation of chemical species. This activity is fundamental to various biological processes, including cellular respiration and photosynthesis, as well as numerous enzymatic reactions involved in metabolic pathways.
Identifier: GO:0009055
Parent terms: is a molecular_function
Child terms with annotated genes: electron-transferring-flavoprotein dehydrogenase activity (1); quinol-cytochrome-c reductase activity (2); NADH dehydrogenase (ubiquinone) activity (11)
